Transcription factor: ZNF512B (zinc finger protein 512B)
Species: Homo sapiens
Database: ChEA3 tissue library, liver
Content: genes co-expressed with the factor in samples of this tissue

Co-expressed genes (300):
SLC38A10, AKT2, PLXNB1, OGFR, PATZ1, VARS2, PPP6R2, ZC3H7B, BAG6, SLC2A4RG, MBD3, LSM14B, DHX16, TAOK2, CACTIN, RTEL1, UCKL1, FGFR4, FAAP100, CAPN15, RXRB, PPIL2, SETD1A, FZR1, BTBD2,
ERF, TSC2, ZDHHC8, SH2B1, TAF4, ANAPC2, MTSS2, ZNF444, ANO8, GIGYF1, CLUH, RNF31, RFNG, ZNF768, LZTR1, SEMA4G, DVL1, POLRMT, ZNF784, FASN, CHERP, PITPNM2, JMJD7-PLA2G4B, ATF6B, FBXW4,
RP11-1212A22.1, LRP5, MAP2K7, VAV2, SLC12A9, DOT1L, SACK1H, CRTC1, FGFR3, CIC, PHRF1, SNAPC4, PPP1R12C, ENGASE, LRP3, CAMSAP3, RAB11FIP3, BRF1, EPN1, OBSL1, FGFRL1, HDAC10, FBRSL1, KIF1C, CPSF1,
U2AF2, WIZ, CTDSP1, ZNF787, SCRIB, APH1A, REXO1, MAP3K11, TMEM63B, HNF4A, CC2D1A, SKIC2, PKD1, TUBGCP6, RP11-958N24.1, RUSF1, CENPB, ZXDC, RING1, NISCH, MGRN1, TMEM94, SBF1, AGAP3, TRIM26,
SCAP, XAB2, TNPO2, TYK2, CROCC, PPP1R37, INO80E, SLC46A1, FOXP4, D2HGDH, AKAP1, CABIN1, NPLOC4, ZNF865, SCAF1, TBC1D9B, MTA1, ZNF282, ZNF517, PTPN23, SLC26A1, COL18A1, PCED1A, SPATA25, SH3BP5L,
MBD6, SMG5, USP19, ZNF219, TSNARE1, ZBTB7B, SMPD4, IQSEC1, RNPEPL1, AGPAT3, ARHGEF10L, MAP3K10, SYMPK, CRIPAK, LTBP3, PKD1P1, SLC17A9, RFX1, PCNX3, MGAT4B, INTS1, KAT2A, UPF1, RECQL5, BICRA,
TEKTIP1, ARVCF, HDAC5, GTPBP6, HIRA, E4F1, PARP10, KIAA2013, GAK, TNRC18, ILRUN, MED24, DUS1L, GGA1, ZBTB42, PRPF6, CTBP1, LMF2, TJAP1, RTEL1-TNFRSF6B, CARD10, ABCD1, SELENOO, TELO2, DIDO1,
SIX5, ACAP3, CASKIN2, LONP1, CTB-50L17.10, NINL, CLSTN3, CSNK1G2, CNOT12, MAU2, EFNA2, SH3GL1P3, NDST1, MIB2, TBC1D24, ZNF579, NR2F6, VARS1, DNAH1, TEPSIN, INPP5E, ZC3H3, SMO, CDC42BPB, RBCK1,
GMEB2, ASLP1, TAB1, SF1, KHSRP, ATXN2L, FBRS, AMDHD2, SOX13, MEN1, DHX38, MLXIPL, RETREG2, NFE2L1, ZNF513, STK35, TMEM259, PLEKHA6, SOX12, GGT7, ZNF592, SRRT, PABPC1L, GAA, PEX6,
RXRA, ZMIZ2, RNF208, ADCY6, ZFTRAF1, NMT1, TNS2, RGS12, PIK3R2, HEXD, MUM1, FN3K, SETD1B, ARFGAP1, UBXN6, RTKN, PACS2, ABHD16B, SEPTIN9, MICAL3, ATXN7L3, BRPF3, EXOC3L4, SPHK2, ZNF598,
ZSWIM8, ARHGEF11, TBCD, MYH14, ZBTB22, COL27A1, TRAF7, IRF2BP1, CRY2, RPTOR, DENND4B, USF2, ZNF76, CLASRP, ZBTB12, CARM1, UNK, NACC1, ZNF696, DHX34, NSMF, ZC3H4, FBXL6, FAM229A, NCOA5,
NOP9, MXD4, SCNN1D, ABTB2, CNNM3, CAMKK2, ZNF740, STX16-NPEPL1, OPLAH, TSSK6, STX1B, ASB16, GPS1, CLCN7, CTSZ, PKD1P6, FRS3, DGCR2, UNKL, SORBS3, APC2, SLC22A23, RANBP10, ATG9A, MVB12B
